# DG(20:1n9/0:0/22:5n6)

Organism: Homo sapiens
Source: Harmonizome dataset HMDB Metabolites of Enzymes
Set type: metabolite
Association: protein-metabolite associations by manual literature curation
Measurement: association by literature curation

Genes (108):
CDC42BPG, RASSF1, AWAT1, PRKCD, PRKD1, LIPC, DGKD, VAV3, PLCH2, PRKCG, SGMS2, PLCD1, SGMS1, CDC42BPB, RASGRP1, ROCK2, AKAP13, PNLIPRP2, CDS2, RASGRP4, LIPE, PLPP2, LIPG, VAV2, PLCD4,
AWAT2, UNC13B, AGK, PRKCI, PNPLA4, UNC13A, DEF8, PLCE1, PLCB4, DGKK, BRAF, RAF1, TRPC6, PRKCA, PNPLA2, DGKQ, MOGAT1, PNPLA3, PLCH1, DGKB, ARHGEF28, DAGLA, DGAT2L6, DGKE, PRKCB,
PLCB2, PCYT1A, CHPT1, DGAT1, CDIPT, UNC13C, DGKG, CDS1, PRKCQ, PLPP3, CEL, LIPF, SLC27A1, ARHGEF2, ARHGAP29, TRPC7, TRPC3, KSR2, PGS1, PLCZ1, GAL3ST1, PLEKHM3, PLCB1, PLEKHM1, PITPNM1,
ARAF, DGAT2, MOGAT3, PLCG2, PLCB3, PLCD3, DAGLB, RASGRP2, CIT, PRKD2, PLCG1, DGKI, CDC42BPA, LPL, ROCK1, PLPP1, PNLIP, PNLIPRP1, PRKD3, PRKCZ, TNS2, KSR1, GMIP, PRKCH, DGKH,
STAC3, ARHGAP45, MYO9B, MOGAT2, DGKA, PRKCE, RAPGEF2, PNLIPRP3

Link: http://www.hmdb.ca/metabolites/HMDB56227
